EPHB4 (Homo sapiens): relations recorded in curated interaction databases

EPHB4 interacts with ABL2 (IntAct/BioGRID) [PMID 35384245]; ADPGK (IntAct/BioGRID) [PMID 28514442, 33961781]; APEX1 (BioGRID) [PMID 28986522]; APP (BioGRID) [PMID 21832049]; ARF6 (BioGRID) [PMID 34079125]; AVPR1B (BioGRID) [PMID 33961781]; BRICD5 (BioGRID) [PMID 33961781]; C11orf52 (BioGRID) [PMID 34079125]; CAV1 (BioGRID) [PMID 34079125]; CCDC137 (IntAct/BioGRID) [PMID 35384245]; CCDC59 (IntAct/BioGRID) [PMID 35384245]; CCDC6 (BioGRID) [PMID 33961781]; CCL3 (BioGRID) [PMID 33961781]; CD81 (IntAct) [PMID 32900848]; CDC37 (IntAct/BioGRID) [PMID 35384245]; CDC42 (BioGRID) [PMID 31871319]; CEACAM8 (BioGRID) [PMID 33961781]; CFTR (IntAct) [PMID 36012204]; CHTOP (IntAct/BioGRID) [PMID 35384245]; CKAP4 (IntAct/BioGRID) [PMID 35384245]; CLEC12B (BioGRID) [PMID 33961781]; CLEC4A (BioGRID) [PMID 33961781]; CRLF2 (BioGRID) [PMID 33961781]; DDX54 (IntAct/BioGRID) [PMID 35384245]; DHX37 (IntAct/BioGRID) [PMID 35384245].
EPHB4 interacts with DNAJC5 (BioGRID) [PMID 33957083]; EDAR (BioGRID) [PMID 33961781]; EFNA1 (BioGRID) [PMID 36736316]; EFNB2 (IntAct/BioGRID/HPRD) [PMID 12051776, 26186194, 26481148, 28514442, 33961781, 35384245]; EGFR (IntAct) [PMID 15657067]; EIF2B1 (BioGRID) [PMID 36736316]; ELAVL1 (BioGRID) [PMID 19322201]; EPHA3 (IntAct/BioGRID) [PMID 35384245]; EPHA5 (IntAct/BioGRID) [PMID 35384245]; EPHA6 (IntAct/BioGRID) [PMID 35384245]; EPHA7 (IntAct/BioGRID) [PMID 35384245]; EPHB1 (IntAct/BioGRID) [PMID 35384245]; EPHB6 (BioGRID) [PMID 20086179]; EPO (IntAct) [PMID 26481148]; FBXO2 (BioGRID) [PMID 33961781]; FBXO7 (BioGRID) [PMID 27503909]; FKBP5 (BioGRID) [PMID 33961781]; GABRE (IntAct/BioGRID) [PMID 26186194, 28514442, 33961781]; GRIN1 (HPRD) [PMID 11136979]; H1-2 (IntAct/BioGRID) [PMID 30021884]; HLA-DRA (IntAct/BioGRID) [PMID 26186194, 28514442]; HLA-E (IntAct/BioGRID) [PMID 26186194, 28514442, 33961781]; HPN (BioGRID) [PMID 33961781]; HSPA1A (BioGRID) [PMID 35384245]; HSPA1B (BioGRID) [PMID 35384245].
EPHB4 interacts with HSPA7 (BioGRID) [PMID 35384245]; IL17RC (IntAct/BioGRID) [PMID 28514442, 33961781]; JUN (IntAct) [PMID 20195357]; KCNE3 (BioGRID) [PMID 33961781]; KCNJ2 (IntAct) [PMID 32541000]; KLC1 (BioGRID) [PMID 36736316]; KLRC1 (BioGRID) [PMID 33961781]; KLRG2 (IntAct/BioGRID) [PMID 28514442, 33961781]; KMT2A (IntAct/BioGRID) [PMID 35384245]; KRAS (BioGRID) [PMID 34079125]; KRI1 (IntAct/BioGRID) [PMID 35384245]; LIG3 (IntAct/BioGRID) [PMID 35384245]; LLCFC1 (BioGRID) [PMID 33961781]; LMBR1L (BioGRID) [PMID 31073040]; LRRIQ1 (IntAct/BioGRID) [PMID 28514442, 33961781]; LYPD1 (BioGRID) [PMID 33961781]; MAGT1 (IntAct/BioGRID) [PMID 35384245]; MANSC1 (IntAct/BioGRID) [PMID 28514442, 33961781]; MAP1LC3B (BioGRID) [PMID 33545068]; MARCHF1 (BioGRID) [PMID 33961781]; MME (IntAct/BioGRID) [PMID 28514442, 33961781]; MRAP2 (IntAct/BioGRID) [PMID 28514442, 33961781]; NCR3 (BioGRID) [PMID 33961781]; NRROS (IntAct/BioGRID) [PMID 28514442, 33961781]; NRSN1 (BioGRID) [PMID 33961781].
EPHB4 interacts with P2RX2 (IntAct/BioGRID) [PMID 28514442, 33961781]; PARD6A (IntAct/BioGRID) [PMID 26496610]; PCDHA12 (IntAct/BioGRID) [PMID 28514442]; PCDHA8 (BioGRID) [PMID 33961781]; PCDHAC2 (IntAct/BioGRID) [PMID 28514442, 33961781]; PCDHB3 (BioGRID) [PMID 33961781]; PCDHGA5 (IntAct/BioGRID) [PMID 28514442, 33961781]; PCDHGA6 (BioGRID) [PMID 33961781]; PCDHGA7 (BioGRID) [PMID 33961781]; PCM1 (BioGRID) [PMID 33961781]; PDGFRA (BioGRID) [PMID 33961781]; PKM (IntAct) [PMID 24606918]; PRG2 (BioGRID) [PMID 33961781]; PWP1 (IntAct/BioGRID) [PMID 35384245]; RAB2A (BioGRID) [PMID 34079125]; RAB35 (BioGRID) [PMID 34079125]; RAC1 (BioGRID) [PMID 31871319]; RAC2 (BioGRID) [PMID 31871319]; RAC3 (BioGRID) [PMID 31871319]; RBM28 (IntAct/BioGRID) [PMID 35384245]; REPIN1 (IntAct/BioGRID) [PMID 35384245]; RET (BioGRID) [PMID 33961781]; RHOA (BioGRID) [PMID 31871319]; RHOB (BioGRID) [PMID 31871319, 34079125]; RHOC (BioGRID) [PMID 31871319].
EPHB4 interacts with RHOD (BioGRID) [PMID 31871319]; RHOF (BioGRID) [PMID 31871319]; RHOG (BioGRID) [PMID 31871319]; RHOH (BioGRID) [PMID 31871319]; RHOJ (BioGRID) [PMID 31871319]; RHOQ (BioGRID) [PMID 31871319]; RHOU (BioGRID) [PMID 31871319]; RND1 (BioGRID) [PMID 31871319]; RND2 (BioGRID) [PMID 31871319]; RND3 (BioGRID) [PMID 31871319]; RNF149 (BioGRID) [PMID 33961781]; RPL29 (IntAct/BioGRID) [PMID 35384245]; RYK (BioGRID) [PMID 33961781]; SCGB2A1 (BioGRID) [PMID 33961781]; SCGB2A2 (IntAct/BioGRID) [PMID 28514442, 33961781]; SDC3 (HPRD) [PMID 9388509]; SDF2L1 (BioGRID) [PMID 33961781]; SEL1L2 (IntAct/BioGRID) [PMID 35384245]; SLC9A8 (BioGRID) [PMID 33961781]; SLURP1 (BioGRID) [PMID 33961781]; SRPRB (BioGRID) [PMID 36736316]; ST14 (BioGRID) [PMID 33961781]; ST8SIA4 (IntAct/BioGRID) [PMID 28514442, 33961781]; STAT2 (IntAct/BioGRID) [PMID 35384245]; TANK (IntAct/BioGRID) [PMID 30561431].
EPHB4 interacts with TCTN2 (IntAct/BioGRID) [PMID 28514442, 33961781]; TGOLN2 (BioGRID) [PMID 35696571]; TMEM106A (BioGRID) [PMID 33961781]; TMEM17 (IntAct/BioGRID) [PMID 26638075]; TMPRSS13 (BioGRID) [PMID 33961781]; TMPRSS3 (IntAct/BioGRID) [PMID 28514442, 33961781]; TMPRSS4 (BioGRID) [PMID 34709727]; TOP3B (BioGRID) [PMID 35748872]; TRIM67 (BioGRID) [PMID 36215168]; TUBA1B (BioGRID) [PMID 36736316]; USE1 (BioGRID) [PMID 36736316]; USP25 (IntAct/BioGRID) [PMID 35384245]; VDAC3 (IntAct/BioGRID) [PMID 35384245]; WDR76 (IntAct/BioGRID) [PMID 35384245]; ZSCAN5A (IntAct/BioGRID) [PMID 26496610].